Gene class: Heart muscle - Plasma cells (cell type enriched in tissue)
Species: Homo sapiens
Database: Human Protein Atlas

Genes (79):
- IGKV1-9 (immunoglobulin kappa variable 1-9)
- IGHV1-46 (immunoglobulin heavy variable 1-46)
- IGLC3 (immunoglobulin lambda constant 3 (Kern-Oz+ marker))
- IGHJ6 (immunoglobulin heavy joining 6)
- IGHV3-7 (immunoglobulin heavy variable 3-7)
- IGKV1-39 (immunoglobulin kappa variable 1-39)
- IGKV1-12 (immunoglobulin kappa variable 1-12)
- IGHV3-53 (immunoglobulin heavy variable 3-53)
- IGHV1-69D (immunoglobulin heavy variable 1-69D)
- IGLV3-19 (immunoglobulin lambda variable 3-19)
- IGHV3-49 (immunoglobulin heavy variable 3-49)
- IGHD (immunoglobulin heavy constant delta)
- IGHJ4 (immunoglobulin heavy joining 4)
- IGKV1-16 (immunoglobulin kappa variable 1-16)
- JCHAIN (joining chain of multimeric IgA and IgM)
- IGLV1-44 (immunoglobulin lambda variable 1-44)
- IGLV2-8 (immunoglobulin lambda variable 2-8)
- IGHV3-30 (immunoglobulin heavy variable 3-30)
- IGHV6-1 (immunoglobulin heavy variable 6-1)
- IGKV4-1 (immunoglobulin kappa variable 4-1)
- IGHG2 (immunoglobulin heavy constant gamma 2 (G2m marker))
- IGHG3 (immunoglobulin heavy constant gamma 3 (G3m marker))
- IGLC1 (immunoglobulin lambda constant 1)
- IGLV3-10 (immunoglobulin lambda variable 3-10)
- IGLV6-57 (immunoglobulin lambda variable 6-57)
- IGLJ3 (immunoglobulin lambda joining 3)
- IGLV1-51 (immunoglobulin lambda variable 1-51)
- IGHJ3 (immunoglobulin heavy joining 3)
- IGHV3-48 (immunoglobulin heavy variable 3-48)
- IGHV3-15 (immunoglobulin heavy variable 3-15)
- IGLV2-11 (immunoglobulin lambda variable 2-11)
- IGHV3-20 (immunoglobulin heavy variable 3-20)
- IGLV3-1 (immunoglobulin lambda variable 3-1)
- FCRL5 (Fc receptor like 5)
- IGKV2-28 (immunoglobulin kappa variable 2-28)
- IGHV4-59 (immunoglobulin heavy variable 4-59)
- IGHA2 (immunoglobulin heavy constant alpha 2 (A2m marker))
- IGLV2-23 (immunoglobulin lambda variable 2-23)
- IGKJ1 (immunoglobulin kappa joining 1)
- IGLV3-25 (immunoglobulin lambda variable 3-25)
- MZB1 (marginal zone B and B1 cell specific protein)
- IGHV1-18 (immunoglobulin heavy variable 1-18)
- IGHV4-34 (immunoglobulin heavy variable 4-34)
- IGLV8-61 (immunoglobulin lambda variable 8-61)
- IGKV1-6 (immunoglobulin kappa variable 1-6)
- IGKV1-17 (immunoglobulin kappa variable 1-17)
- IGHV2-5 (immunoglobulin heavy variable 2-5)
- IGHV3-21 (immunoglobulin heavy variable 3-21)
- IGLJ1 (immunoglobulin lambda joining 1)
- IGKV3-20 (immunoglobulin kappa variable 3-20)
- IGHA1 (immunoglobulin heavy constant alpha 1)
- IGLV3-21 (immunoglobulin lambda variable 3-21)
- IGKV3-15 (immunoglobulin kappa variable 3-15)
- IGHV4-39 (immunoglobulin heavy variable 4-39)
- IGKV1-5 (immunoglobulin kappa variable 1-5)
- IGLC2 (immunoglobulin lambda constant 2)
- IGHV3-23 (immunoglobulin heavy variable 3-23)
- IGKV2-30 (immunoglobulin kappa variable 2-30)
- IGLV1-47 (immunoglobulin lambda variable 1-47)
- IGLV2-14 (immunoglobulin lambda variable 2-14)
- IGHJ5 (immunoglobulin heavy joining 5)
- IGKV1-33 (immunoglobulin kappa variable 1-33)
- IGLV1-40 (immunoglobulin lambda variable 1-40)
- IGHM (immunoglobulin heavy constant mu)
- IGKV1-27 (immunoglobulin kappa variable 1-27)
- IGKC (immunoglobulin kappa constant)
- IGHV1-3 (immunoglobulin heavy variable 1-3)
- IGHV1-2 (immunoglobulin heavy variable 1-2)
- IGHV5-51 (immunoglobulin heavy variable 5-51)
- IGHV3-43 (immunoglobulin heavy variable 3-43)
- IGKV2-24 (immunoglobulin kappa variable 2-24)
- IGHV4-30-2 (immunoglobulin heavy variable 4-30-2)
- IGHV4-4 (immunoglobulin heavy variable 4-4)
- IGKV3-11 (immunoglobulin kappa variable 3-11)
- IGHV3-11 (immunoglobulin heavy variable 3-11)
- IGKJ2 (immunoglobulin kappa joining 2)
- IGHG4 (immunoglobulin heavy constant gamma 4 (G4m marker))
- IGHV3-33 (immunoglobulin heavy variable 3-33)
- IGHG1 (immunoglobulin heavy constant gamma 1 (G1m marker))
